Organism: Homo sapiens
Source: Harmonizome dataset HMDB Metabolites of Enzymes
Set type: metabolite
Association: protein-metabolite associations by manual literature curation
Measurement: association by literature curation

Genes (34):
APOA1, APOA4, APOA5, APOB, APOC3, APOE, CD36, CEL, CES1, CETP, CPT1A, CPT1B, CPT2, DGAT1, DGAT2, LIPA, LIPC, LIPE, LIPF, LIPG, LPL, MGLL, MOGAT1, MOGAT2, MOGAT3,
MTTP, P4HB, PLB1, PNLIP, PNLIPRP1, PNLIPRP2, PNPLA3, PNPLA4, SLC27A1

Gene set: TG(22:1(13Z)/18:3(6Z,9Z,12Z)/20:4(5Z,8Z,11Z,14Z))
Link: http://www.hmdb.ca/metabolites/HMDB51686
